mitotic spindle assembly checkpoint (GO:0007094)
Caenorhabditis elegans, WormEnrichr library GO Biological Process AutoRIF Predicted zscore

Set type: genes predicted for the term from their co-expression with genes already linked to it

Genes (200):
act-2, ani-1, apc-1, ari-1.3, ari-1.4, B0001.8, B0205.1, B0205.9, bath-2, bath-42, brf-1, bub-3, C08F8.3, C49F5.6, C50B6.3, capg-2, ccep-97, cdc-25.1, cdc-5L, cdk-1, cdl-1, cec-3, ceh-83, cfp-1, citk-2,
cku-70, clec-91, crn-1, ctf-4, cyb-1, cyk-4, D2030.8, dnj-11, dnj-5, dnsn-1, dpf-3, dpl-1, drsh-1, dsb-2, dscc-1, dsh-2, dut-1, EEED8.3, efl-1, ergo-1, eri-1, eri-5, F09G2.8, F10E9.3, F14D7.2,
F14H3.3, F14H3.5, F23D12.2, F26A1.1, F40F8.11, F41G3.6, F46B6.5, F56D2.2, F56F11.4, fbxl-2, flh-1, fzy-1, gip-2, gld-3, glh-3, glp-1, gon-4, hal-2, har-2, hcf-1, hcp-1, hcp-4, hcp-6, him-17, hira-1,
hrpf-2, hsr-9, icp-1, ifet-1, ify-1, ints-7, isw-1, jhdm-1, kle-2, knl-1, lag-1, lex-1, lin-35, lin-53, lin-54, lin-65, lmn-1, lrr-1, madf-6, mbtr-1, mcm-10, mcm-3, mcm-4, mcm-5, mcm-6,
mcm-7, meg-3, meg-4, mei-1, mes-4, mig-5, mip-2, mis-12, mre-11, mtr-4, nasp-2, ndc-80, nop-1, npp-10, npp-19, npp-2, npp-23, npp-5, orc-1, orc-3, orc-4, orc-5, otub-3, parp-2, pash-1,
patr-1, pcn-1, pig-1, plk-1, pold-1, pold-2, pole-1, pri-1, prmt-9, R05G9.3, R144.10, rad-51, rba-1, rcor-1, rfc-3, rif-1.1, rnh-2, rnr-1, rnr-2, rpa-1, rpa-2, rpb-3, rtfo-1, scc-1, sel-10,
set-21, set-22, set-24, set-4, sin-3, skp-1, slc-17.2, slx-1, smc-5, sna-2, snpc-4, spd-2, spd-5, spt-16, sun-1, sut-6, swsn-2.2, T05F1.2, T19H12.2, T23B3.1, T24D1.2, tag-342, tba-1, tbb-1, tbg-1,
tbp-1, tdp-1, tftc-3, tim-1, toe-2, trcs-2, tsp-12, ubq-1, ulp-2, ung-1, usp-14, vrk-1, W03C9.2, W04D2.4, wapl-1, wdr-5.1, wee-1.3, Y105E8A.21, Y106G6H.6, Y14H12B.2, Y24F12A.1, Y45G5AM.7, ythc-2, zen-4, zyg-12
